# zygotic determination of anterior/posterior axis, embryo (GO:0007354)

Organism: Drosophila melanogaster
Source: FlyEnrichr library GO Biological Process 2018
Set type: genes annotated to a Gene Ontology biological process

Genes (33):
bcd, bowl, cic, clos, csw, dpp, Dsor1, fog, fs(1)h, fs(1)M3, fs(1)N, gt, hb, hkb, kni, knk, Kr, lin, oc, osk, peb, pnt, Raf, scw, sog,
tld, tll, tor, trk, tsg, tsl, tup, ush
